# abnormal vestibuloocular light reflex

Organism: Mus musculus
Source: Mouse Genome Informatics, Mammalian Phenotype annotations of single-gene genotypes

any anomaly in the nystagmus or deviation of the eyes in response to stimulation of the vestibular system when the test is run with light

Genes whose perturbation gives this phenotype (1):
- Pcdh15 (protocadherin 15): Pcdh15<av-3J>/Pcdh15<av-3J> PMID:15952048

Identifier: MP:0011040
Synonyms: abnormal VORL
Parent terms: is a abnormal vestibuloocular reflex
